Organism: Rattus norvegicus
Source: Gene Ontology annotations
Aspect: molecular function
Evidence codes: IDA direct assay; ISO sequence orthology

Genes annotated directly (1):
- Aox1 (aldehyde oxidase 1): enables, IDA (has input 1-methylnicotinamide) PMID:9920943; ISO

Further genes annotated to more specific terms (5):
Adh7, Aox2, Aox3, Aox4, Hao1

GO term: oxidoreductase activity, acting on the aldehyde or oxo group of donors, oxygen as acceptor
Catalysis of an oxidation-reduction (redox) reaction in which an aldehyde or ketone (oxo) group acts as a hydrogen or electron donor and reduces oxygen.
Identifier: GO:0016623
Parent terms: is a oxidoreductase activity, acting on the aldehyde or oxo group of donors
Child terms with annotated genes: aldehyde oxidase activity (5); glyoxylate oxidase activity (1)
